Organism: Homo sapiens
Source: Harmonizome dataset Reactome Pathways 2024
Set type: pathway
Association: protein-pathway associations from curated pathways
Measurement: association by literature curation

Genes (35):
PLCG2, SHC1, GRAP2, PLCG1, VAV2, NFATC2, LAT, IGH, ITPR2, PPP3CA, PPP3CB, LOC102723407, NFATC3, TEC, SYK, CALM1, AHCYL1, IGLL5, PPP3R1, FCER1G, ITPR1, LCP2, IGL, VAV3, TXK,
ITK, VAV1, FCER1A, GRB2, SOS1, NFATC1, BTK, LYN, MS4A2, ITPR3

Gene list: FCERI mediated Ca+2 mobilization
Link: https://reactome.org/PathwayBrowser/#/R-HSA-2871809
